Set: intronic box C/D snoRNA processing (GO:0034965)
Species: Saccharomyces cerevisiae
Database: YeastEnrichr library GO Biological Process 2018
Set type: genes annotated to a Gene Ontology biological process

Genes (9):
- POP1 (ribonuclease P/MRP protein subunit POP1)
- POP3 (Pop3p)
- POP4 (RNase P/RNase MRP complex subunit)
- POP5 (RNA-binding protein POP5)
- POP6 (ribonuclease P/MRP protein subunit POP6)
- POP7 (ribonuclease P/MRP protein subunit POP7)
- POP8 (ribonuclease P)
- RPP1 (RNA-binding RNA processing protein RPP1)
- RPR2 (ribonuclease P protein subunit RPR2)
